CATIP-AS1
Homo sapiens, Enrichr library lncHUB lncRNA Co-Expression

Set type: genes whose expression correlates most with the named gene across public RNA-seq samples
Resource: https://amp.pharm.mssm.edu/lnchub/

Genes (100):
ZNHIT2 KIF9 LRRC43 ECI1 MGMT LRRC46 GAS2L2 DPM3 MSRB2 TEKT2 DNAAF1 KLHDC9 RSPH1 SDSL CCDC40 OSCP1 COA3 HINT2 MAGIX METTL27 SURF1 TMEM256 CFAP73 MCAT NDUFAF3
PTRH1 SCRN2 DRC3 B9D1 DNAI1 TMEM219 TTC21A ATP5IF1 LRRC23 ZMYND12 MORN2 OCEL1 CHCHD5 FMC1 DRC12 DRC10 DLEC1 CCDC24 C22orf15 DNAAF8 TEX264 MRPL53 DYNLT4 CFAP90 MED11
DNAJC30 TEKT4 PIERCE1 DENND6B ENO4 CCDC159 TMEM205 ACBD4 CIMAP3 MORN1 C11orf97 C11orf52 PEX11G ENKD1 LIAT1 SAXO4 HMGCL IFT43 COQ4 SPEF1 ZNHIT1 NDUFB10 TUBA4B CFAP157 CFAP99
DNAAF3 PIH1D2 WDR93 DECR2 DYNLRB2 MORN5 ATPAF2 CFAP184 CFAP77 NDUFA2 CFAP53 CATIP CCDC157 ABHD14B ENDOG SPAG8 AK8 GRIN3B RIBC1 DRC7 ODAD4 ZNF688 WDR38 EFCAB12 ZMYND10
